Organism: Homo sapiens
Source: ChEA3, GTEx co-expression library
Content: the 300 genes whose expression follows the factor's most closely across GTEx samples

Co-expressed genes (300):
TACC3, ARID3A, PRMT2IP, PFKFB4, DUS2, CXorf65, DHX34, ELL, MEI1, FAM53C, ZNF200, GPR18, PTPN7, RAC2, CCNK, UIMC1, APOBEC3G, DEF6, STK10, UNC119, PPP1R35, IL2RG, NLRP7, NARF, GRK6,
SKAP1, PLEK, TDP1, CYTIP, EHD1, MYO1G, NT5DC4, ASF1B, RUBCNL, H2BC11, ACAP1, ZNF746, SRPK1, SUSD3, LPAR2, SLC12A6, PIK3R5, ZNF101, CORO7, FANCD2, MTX1, CNOT10, DOCK2, CD300A, TOP3A,
CBL, HAUS8, FANCA, EXOSC4, PPP4C, DUSP18, SNX20, PIK3CG, ADAM8, SASH3, TOR2A, SLC26A8, LAT2, LYN, FERMT3, PTPN22, LINC00528, LAPTM5, CLK3, CRLF3, ABHD16B, NFYA, CHFR, NCF1, GNGT2,
HSH2D, USP32, RELT, WAS, FBXL13, CYB5R4, EFHD2, TTC16, GPSM3, GPR132, GMIP, VAV1, IL12RB1, MOB3A, ARRDC5, FMNL1, CD37, LRCH4, DCAF15, ARMH1, NME8, RHOF, ZBTB48, DENND1C, STK4,
TASL, MED26, ITPRIPL1, PPP6R1, FBXL20, CTDP1, VCF1, JPT1, LSP1, RMC1, PTPN6, SLC22A16, PIK3CD, ISG20, FGD3, KLHDC4, NCF1C, ARHGAP45, CD53, GRAP2, TRAF3IP3, ZNF394, PDE6G, ARHGAP30, CWF19L1,
AMDHD2, STXBP2, NFKBID, ZBP1, HCST, TSPOAP1-AS1, ARHGAP9, HBA2, HBB, ANKRD44, CMTM1, RHOG, R3HCC1L, ITGB2-AS1, CLDND2, SHISAL2A, HVCN1, ZNF646, TBC1D10B, RNF19B, UBN1, CD244, LIMD2, LCP1, THEMIS2,
LCK, RIN3, BATF, CFAP92, CEACAM21, PHOSPHO1, MCTP2, CATSPER1, BIN2, DOK3, TREM1, C5orf58, NRM, TNFRSF9, PATL2, XPO6, BTK, ARRB2, ADGRG3, SLAMF6, STK17A, SLFN12L, CNPY3, MEFV, ING1,
PSTPIP1, DNAH17, LCP2, H2AC11, TBC1D10C, ZNF687, CSNK1A1L, TMPO-AS1, GPANK1, P2RY8, HLA-B, SP110, SIT1, RINL, TRAPPC14, PILRA, RBM15, EFCAB8, CXCL16, MICB, SOWAHD, CORO1A, NDOR1, RHOH, PCED1B-AS1,
NCF1B, HROB, NCR1, APOBEC3D, ZNF18, PSENEN, UBBP4, RASAL3, CD300LB, RPS6KA1, MTMR3, POC1A, NAIF1, MKRN1, AOAH, APOBR, ITGAL, SAP25, C19orf38, KCNA3, CEACAM3, PRAM1, SCLT1, BUD13, DARS1-AS1,
APBB1IP, MTF1, PIAS1, LINC00877, GPR65, NCF2, IKZF1, LMNB1, TAGAP, ADGRG5, SCML4, LOXHD1, CD86, BAZ1A, SLC25A19, CNTRL, LINC01841, SYTL3, CCNJL, SLC45A4, UNC13D, SIRPB1, APOBEC3H, MAK, ZDHHC18,
ZNF707, RAB8A, C3orf86P, PPCDC, UBE2R2, GFI1, COTL1, GTPBP1, ZC3H18, PADI4, YY1AP1, SP140, MX2, HENMT1, UBALD2, SLC15A4, CARD11, C5AR1, TNFSF8, ST8SIA4, SAMSN1, IGFLR1, TBX21, DEDD2, RUNX3,
SIGLEC7, POLD1, LILRB3, H2BC4, CXorf38, CSNK1G2, MYO9B, TLE3, NUDT1, NCR3, LY9, RNF138, CHIC2, GLE1, CARD19, ZBTB32, SPI1, PXT1, RGS19, UBASH3A, RGL4, CD300LF, ICAM3, ARL11, RNF166

Transcription factor: ARID3B (AT-rich interaction domain 3B)
